Optic Atrophy 16
Rattus norvegicus, Rat Genome Database disease ontology annotations

An autosomal recessive disorder characterized by a Leber hereditary optic neuropathy (LHON)-like isolated optic neuropathy and mild sensorineural hearing impairment. Caused by homozygous mutation in the MECR gene on chromosome 1p35.

Identifier: DOID:9004908
Synonyms: OPA16
Parent terms: is a Hereditary Optic Atrophies
Evidence codes: ISO sequence orthology

Genes annotated directly (1):
- Mecr (mitochondrial trans-2-enoyl-CoA reductase): ISO from OMIM; ISO from ClinVar PMID:17576681
